GAD Gene-Disease Associations
Organism: Homo sapiens
Source: Harmonizome
Gene-disease associations curated from genetic association studies

IL4, VEGFA (coronary disease; coronary heart disease; obesity; disease cluster belonging to disease group metabolic (Genetic Association Database))
PRNP (alzheimer disease; alzheimer's disease; amyotrophic lateral sclerosis; aphasia, primary progressive; disease cluster belonging to disease group neurological (Genetic Association Database))
PTPN22 (rheumatoid arthritis; crohn's disease; disease cluster belonging to disease group immune (Genetic Association Database))
NFKBIA (autosomal dominant anhidrotic ectodermal dysplasia and t cell immunodeficiency; disease cluster belonging to disease group other (Genetic Association Database))
NOS3 (coronary occlusion; coronary stenosis; diabetes complications; disease cluster belonging to disease group cardiovascular (Genetic Association Database))
EGFR, KRAS (biliary tract neoplasm; biliary tract neoplasms; cholangiocarcinoma; disease cluster belonging to disease group cancer (Genetic Association Database))
KCNH1, KCNH2, SCN5A (long qt syndrome; sinus tachycardia; tachycardia, sinus; disease cluster belonging to disease group cardiovascular (Genetic Association Database))
CDKN2A (superficial bladder tumors; disease cluster belonging to disease group cancer (Genetic Association Database))
HTRA1 (age-related macular degeneration (wet); disease cluster belonging to disease group vision (Genetic Association Database))
ABCC6, CYP7A1, FABP2, PON1 (plasma lipoproteins; disease cluster belonging to disease group metabolic (Genetic Association Database))
HMBS (porphyria, acute intermittent)
F2, F5 (death, sudden, cardiac; myocardial ischemia; sudden cardiac death; disease cluster belonging to disease group cardiovascular (Genetic Association Database))
C4BPB (complement c4b-binding protein; disease cluster belonging to disease group immune (Genetic Association Database))
CD14, IL1B, PLAU, SERPINE1, TLR4, TNF (bacteremia; gram-negative bacterial infections; disease cluster belonging to disease group infection (Genetic Association Database))
PTPN13, PTPRJ (colorectal neoplasms; esophageal neoplasms; head and neck neoplasms; lung neoplasms; neoplasms; disease cluster belonging to disease group cancer (Genetic Association Database))
MMP3 (cardiovascular diseases; diabetes mellitus, type 2;; disease cluster belonging to disease group cardiovascular (Genetic Association Database))
HLA-A, HLA-B, HLA-E (cirrhosis, biliary primary; diabetes, gestational; disease cluster belonging to disease group unknown (Genetic Association Database))
MTHFR (hyperhomocysteinemia; polycystic ovarian syndrome; polycystic ovary syndrome; disease cluster belonging to disease group metabolic (Genetic Association Database))
NAT2 (mesothelioma; occupational diseases; pleural neoplasms; disease cluster belonging to disease group cancer (Genetic Association Database))
ITGB3 (atherosclerosis, coronary; fibrinogen; disease cluster belonging to disease group cardiovascular (Genetic Association Database))
CXCL8, IL1A, IL6, TNF (inflammatory response, trauma induced; disease cluster belonging to disease group immune (Genetic Association Database))
PLA2G7 (atherosclerosis; coronary disease; myocardial infarction; disease cluster belonging to disease group cardiovascular (Genetic Association Database))
CHRNA3, CHRNA5, CHRNB4, TACR3 (alcoholism; cocaine-related disorders;; disease cluster belonging to disease group chemdependency (Genetic Association Database))
ACE, AGTR1, RAN, TLR4 (fetal membranes, premature rupture; premature birth; disease cluster belonging to disease group unknown (Genetic Association Database))
HLA-A, HLA-B, LTA, TNF, TNFRSF1B (behcet syndrome; uveitis; disease cluster belonging to disease group immune (Genetic Association Database))
ADH1B, ADH1C, ALDH1B1, ALDH2 (alcoholic intoxication, chronic; drug allergy; disease cluster belonging to disease group chemdependency (Genetic Association Database))
FOXC2, IAPP (body mass; diabetes, type 2; disease cluster belonging to disease group metabolic (Genetic Association Database))
CASR (hypercalcemia; hyperparathyroidism, primary; disease cluster belonging to disease group metabolic (Genetic Association Database))
GSTM1, GSTT1 (carcinoma, squamous cell; chromosome breakage; head and neck neoplasms; disease cluster belonging to disease group cancer (Genetic Association Database))
GCLM (cognitive impairment, vascular stroke, ischemic; disease cluster belonging to disease group neurological (Genetic Association Database))
